Organism: Mus musculus
Source: MSigDB 2026.2.Mm, Mammalian Phenotype Ontology

Members (14):
Scn5a, Rbm20, Scn1a, Pitx2, Camk2n1, Nos1ap, Des, Nup155, Pln, Ace, Tgm2, Fkbp1b, Cacna1d, Ryr2

Gene list: MP_FIBRILLATION
asynchronous contraction or quivering of individual cardiac muscle fibers
Exact source: MP:0006109
